Organism: Mus musculus
Source: CellMarker 2.0
Tissue: Undefined
Condition: normal

Marker genes (82):
- Ackr2 (atypical chemokine receptor 2): reported as CCR10; company (PMID )
- Ccr5 (C-C motif chemokine receptor 5): reported as CD195; company (PMID )
- CD140: company (PMID )
- Cd160 (CD160 antigen): company (PMID )
- CD161b: company (PMID )
- CD161c: company (PMID )
- CD185: company (PMID )
- CD193: company (PMID )
- CD194: company (PMID )
- CD196: company (PMID )
- Cd1d1 (CD1d1 antigen): company (PMID )
- Cd2 (CD2 antigen): company (PMID )
- Cd200 (CD200 molecule): company (PMID )
- CD218a: company (PMID )
- Cd247 (CD247 antigen): experiment (PMID 31751331)
- Cd24a (CD24a antigen): company (PMID )
- CD294: company (PMID )
- Cd34 (CD34 antigen): company (PMID )
- CD357: company (PMID )
- Cd38 (CD38 antigen): company (PMID )
- Cd3d (CD3 antigen, delta polypeptide): review (PMID 32746932, 33618746)
- Cd3e (CD3 antigen, epsilon polypeptide): review (PMID 33618746)
- Cd3g (CD3 antigen, gamma polypeptide): review (PMID 32746932, 33618746)
- Cd4 (CD4 antigen): company (PMID ); experiment (PMID 31123083, 31449054)
- Cd40 (CD40 antigen): company (PMID )
- Cd40lg (CD40 ligand): reported as CD154; company (PMID )
- Cd44 (CD44 antigen): company (PMID )
- CD45RA: company (PMID ); experiment (PMID 31123083)
- CD45RO: company (PMID )
- Cd5 (CD5 antigen): company (PMID ); experiment (PMID 31449054)
- CD57: company (PMID )
- Cd7 (CD7 antigen): company (PMID )
- Cd74 (CD74 antigen (invariant polypeptide of major histocompatibility complex, class II antigen-associated)): experiment (PMID 33900375)
- CD8: company (PMID ); experiment (PMID 31123083)
- Cd80 (CD80 antigen): company (PMID )
- Cd84 (CD84 antigen): company (PMID )
- Cd96 (CD96 antigen): company (PMID )
- CDw198: company (PMID )
- Cr2 (complement receptor 2): reported as CD35; company (PMID )
- Cx3cr1 (C-X3-C motif chemokine receptor 1): company (PMID )
- Cxcr3 (C-X-C motif chemokine receptor 3): company (PMID )
- Cxcr4 (C-X-C motif chemokine receptor 4): reported as CD184; company (PMID )
- Entpd1 (ectonucleoside triphosphate diphosphohydrolase 1): company (PMID )
- Fasl (Fas ligand): reported as CD178; company (PMID )
- Flt3 (FMS-like tyrosine kinase 3): company (PMID )
- Foxp3 (forkhead box P3): company (PMID )
- Ifngr1 (interferon gamma receptor 1): reported as CD119; company (PMID )
- IL-1R: company (PMID )
- IL-1R2: company (PMID )
- IL-21R: company (PMID )
- Il12rb1 (interleukin 12 receptor, beta 1): reported as CD212; company (PMID )
- Il1r1 (interleukin 1 receptor, type I): reported as IL-1R1; company (PMID )
- Il2ra (interleukin 2 receptor, alpha chain): reported as CD25; company (PMID )
- Il2rb (interleukin 2 receptor, beta chain): reported as CD122; company (PMID )
- IL32: review (PMID 32746932)
- Il6ra (interleukin 6 receptor, alpha): reported as CD126; company (PMID )
- Il7r (interleukin 7 receptor): reported as CD127; company (PMID )
- Il9 (interleukin 9): company (PMID )
- Itga2 (integrin alpha 2): company (PMID )
- Itgae (integrin alpha E, epithelial-associated): reported as CD103; company (PMID )
- Itgav (integrin alpha V): reported as CD51; company (PMID )
- Itgax (integrin alpha X): company (PMID )
- Itgb3 (integrin beta 3): reported as CD61; company (PMID )
- Kit (Kit proto-oncogene receptor tyrosine kinase): reported as CD117; company (PMID )
- Klrd1 (killer cell lectin-like receptor, subfamily D, member 1): reported as CD94; company (PMID )
- Ly6a (lymphocyte antigen 6 family member A): reported as Sca-1; company (PMID )
- Lyz2 (lysozyme 2): experiment (PMID 33900375)
- Mme (membrane metallo endopeptidase): reported as CD10; company (PMID )
- NKG2: company (PMID )
- Nt5e (5' nucleotidase, ecto): reported as CD73; company (PMID )
- Pecam1 (platelet/endothelial cell adhesion molecule 1): company (PMID )
- Plaur (plasminogen activator, urokinase receptor): company (PMID )
- Ptprc (protein tyrosine phosphatase receptor type C): company (PMID )
- ROR gamma T: company (PMID )
- Sell (selectin, lymphocyte): reported as CD62L; company (PMID )
- Slamf1 (signaling lymphocytic activation molecule family member 1): reported as CD150; company (PMID )
- Spn (sialophorin): company (PMID )
- STB1: experiment (PMID 2105852)
- TCR alpha/beta: company (PMID )
- TCR gamma/delta: company (PMID )
- Thy1 (thymus cell antigen 1, theta): reported as CD90; company (PMID ); experiment (PMID 33941928)
- Zbtb16 (zinc finger and BTB domain containing 16): reported as PLZF; company (PMID )

Cell type: T cell, Undefined
Cell Ontology: CL:0000084
Papers: STB1, a mouse lymphocyte marker found on T cell and B cell subpopulations. Cellular immunology 1990 (PMID 2105852) | Tumor suppression of novel anti-PD-1 antibodies mediated through CD28 costimulatory pathway. The Journal of experimental medicine 2019 (PMID 31123083) | A distinct subset of FcγRI-expressing Th1 cells exert antibody-mediated cytotoxic activity. The Journal of clinical investigation 2019 (PMID 31449054) | Single-cell transcriptomics of the naked mole-rat reveals unexpected features of mammalian immunity. PLoS biology 2019 (PMID 31751331) | Knowledge-primed neural networks enable biologically interpretable deep learning on single-cell sequencing data. Genome biology 2020 (PMID 32746932) | scSorter: assigning cell to known cell types according to marker genes. Genome biology 2021 (PMID 33618746) | STARTRAC analyses of scRNAseq data from tumor models reveal T cell dynamics and therapeutic targets. The Journal of experimental medicine 2021 (PMID 33900375) | MHC class II tetramers engineered for enhanced binding to CD4 improve detection of antigen-specific T cells. Nature biotechnology 2021 (PMID 33941928)
